Organism: Homo sapiens
Source: Harmonizome dataset GO Cellular Component Annotations 2023
Set type: cellular component
Association: gene-cellular component associations from curated gene annotations
Measurement: association by literature curation

Genes (16):
- BMI1 (BMI1 proto-oncogene, polycomb ring finger)
- CBX2 (chromobox 2)
- CBX4 (chromobox 4)
- CBX6 (chromobox 6)
- CBX7 (chromobox 7)
- CBX8 (chromobox 8)
- PCGF1 (polycomb group ring finger 1)
- PCGF2 (polycomb group ring finger 2)
- PCGF3 (polycomb group ring finger 3)
- PCGF5 (polycomb group ring finger 5)
- PCGF6 (polycomb group ring finger 6)
- PHC1 (polyhomeotic homolog 1)
- PHC2 (polyhomeotic homolog 2)
- PHC3 (polyhomeotic homolog 3)
- RING1 (ring finger protein 1)
- RNF2 (ring finger protein 2)

Set: PRC1 complex
A multiprotein complex that mediates monoubiquitination of lysine residues of histone H2A (lysine-118 in Drosophila or lysine-119 in mammals). The complex is required for stable long-term maintenance of transcriptionally repressed states and is involved in chromatin remodeling. (Gene Ontology, GO_0035102)
Link: http://amigo.geneontology.org/amigo/term/GO:0035102
